G protein-coupled adenosine receptor activity
Xenopus tropicalis, Gene Ontology annotations

Combining with adenosine and transmitting the signal across the membrane by activating an associated G-protein; promotes the exchange of GDP for GTP on the alpha subunit of a heterotrimeric G-protein complex.

Identifier: GO:0001609
Synonyms: adenosine receptor activity, G protein coupled; adenosine receptor activity, G-protein coupled; G protein coupled adenosine receptor activity; G-protein coupled adenosine receptor activity; P1 receptor
Parent terms: is a G protein-coupled receptor activity
Aspect: molecular function
Evidence codes: IBA biological aspect of ancestor; IEA electronic annotation

Genes annotated directly (3):
- XB1010847 [provisional]: enables, IBA
- LOC100489755 (adenosine receptor A2b-like): enables, IEA
- adora3.3 (adenosine A3 receptor gene 3): enables, IEA

Genes annotated directly: enables, IEA; IBA (5):
adora2b, adora1, adora3.2, adora3, adora2a
